Fowler vasculopaty ORPHA:221126
Homo sapiens, Enrichr library Orphanet Augmented 2021

Set type: genes associated with a disease
Resource: http://www.orphadata.org/

Genes (101):
FCGR1A, SIGLEC7, IL4R, TCIRG1, NOD2, MS4A14, CCR5, CD300LF, LILRA3, SQOR, SLC8B1, CCL23, CES1, TREM1, CTSH, TMEM150B, CASP5, LITAF, IL1R2, IFI30, SECTM1, ZMYND15, PTAFR, HK3, LILRB2,
SLC15A3, SIGLEC1, SLC7A7, FCER1G, TYROBP, CD300C, JAML, NINJ1, LACTB, PLBD1, IL1RN, SERPINA1, IL6R, HCAR3, P2RY2, TNFRSF1A, GRN, ADAMDEC1, CEBPA, HMOX1, TLR2, SLC66A3, CLEC6A, HCAR2, PSEN1,
CD300LB, IL27, MYD88, PIK3R5, NAGA, FPR3, MGAT1, CD68, VAMP8, FBP1, HCK, TIFAB, FCGR1CP, FPR2, LIPA, FUCA1, TRIM21, CD86, CCR2, ADAP2, CLEC10A, TYMP, SLC31A2, SIGLEC9, PTPN6,
LGALS2, TLR8, TFEC, NCF2, OSCAR, CLEC4D, MAN2B1, ASGR2, IRF5, CXCL16, PARP12, MMP9, CD14, AQP9, SLAMF8, MARCO, NFAM1, ACP5, FLVCR2, CSF2RA, RBM47, RAB20, MS4A4A, NPC2, GPR84,
CCR1
